# regulation of chromatin assembly

Organism: Homo sapiens
Source: Harmonizome dataset GO Biological Process Annotations 2015
Set type: biological process

Any process the modulates the frequency, rate or extent of chromatin assembly. Chromatin assembly is the assembly of DNA, histone proteins, and other associated proteins into chromatin structure, beginning with the formation of the basic unit, the nucleosome, followed by organization of the nucleosomes into higher order structures, ultimately giving rise to a complex organization of specific domains within the nucleus. (Gene Ontology, GO_0010847)

Genes (2):
- TPR (translocated promoter region, nuclear basket protein)
- PARP10 (poly(ADP-ribose) polymerase family member 10)

Link: http://amigo.geneontology.org/amigo/term/GO:0010847
